# ZNF333 (zinc finger protein 333)

Organism: Homo sapiens
Source: ChEA3 tissue library, prostate
Content: genes co-expressed with the factor in samples of this tissue

Co-expressed genes (300):
WTIP ABCA9 ACOT11 OLA1P3 CCDC30 GTF2IRD2 LRCH3 ZNF445 TEX9 ASPA SLFN12L FGF13 KLF8 KLRD1 NIBAN3 ERVW-1 CFLAR HELB MAGI2 CCDC125 PLEKHA5 ZNF506 EFHC1 AL023806.1 HLA-DQA1
MBD5 TCAF2 ATXN3 POU5F2 SPATA6L CCDC122 C12orf76 NOPCHAP1 ITK PDE6A FAM221A KIR3DX1 CHST12 ZFP14 B4GALNT2 ALG11 GADL1 ZNF26 MTRFR KYNU FAM241A ZNF670-ZNF695 RP11-455G16.1 TPH2 PCDHA4
TTC7B EFCAB6 KLHL6 RP11-10O17.1 SLC27A5 WHAMMP3 SLC35E3 C4BPB CAPS2 ZNF814 RPAP2 SLC14A2 ANKLE1 ALPK1 ZNF37BP INTU SMAD2 ABCA6 HINFP BAZ2B ZNF493 CRYBB2P1 BCAS3 ZNF519 ZNF793
DPY19L2P2 SZT2 GALR1 CYB5R4 AKR1B15 REL TBCK SHC4 CYB5R5 APOL4 CTD-2554C21.2 CATSPER2 CARD8 RP11-307A17.2 STK33 AP4S1 RP11-308D16.2 RP11-9J18.1 RPS6KA5 ZSCAN30 TIGD1 SPEF2 ARL10 L3MBTL1 CLN5
AC073333.1 MYORG AGO3 NPHP3 ODF2L CDKL5 FRK MTO1 ZNF891 ZC3H11D FSIP2 FAM227A ZNF562 INO80C ATP9B NPIPB4 ADCY2 ZNF439 ZNF611 C2CD3 PEAK1 AMN1 ZNF347 ZNF471 POLR2J3
SHPRH ZDHHC15 MIPOL1 ACSF3 REV3L PRDM5 CA5B WDPCP CSPG4P12 CEP112 ARID1B ACSM2A ANKRD36 ZNF667 LTO1 HOOK3 MACROD2 NXNL2 ZNF224 RP11-124L9.2 DRC8 FAM228B KCNE4 OPHN1 NPAP1
LINC02898 XAF1 ICA1L RILPL2 GABPB2 ABRAXAS1 SMG1P7 KIAA2012 CACNB4 TOGARAM2 TMEM45A FAM47E PXYLP1 ZNF483 STARD9 C8orf34 ZNF470 MDM4 TMC2 RP5-1000K24.2 HLA-L CNKSR3 MCF2L2 ADAM32 RABGAP1L
ADGRE2 ARL17B HTN1 ENOSF1 ZNF383 PIEZO2 NEDD4 ZNF660 IGFL4 ZNF280D SLC1A6 SSTR2 TRMT9B TMEM212 TPCN2 RYR3 GSG1 DDHD1 CC2D2A AC008072.1 CEP43 ZNF431 ZNF200 C5AR2 KIAA1328
AC024560.3 CECR7 CACNA1A N4BP2L2 KALRN PIGL GSDMB NTRK3 DIP2C-AS1 ECHDC2 KPNA5 GOLGA2P5 ZNF233 ASTN2 CARINH EYS ZNF382 RILPL1 UNC80 DNAH7 ASB3 PAPPA NKTR TCTN1 THADA
ZNF8 TSPAN10 POC1B ZNF440 ANKRD44 P2RX4 FBXL20 RP11-153M7.3 ORC4 CATSPERG TRIM38 AL136097.1 KCNV1 KATNAL2 PTCHD1 ARHGAP15 PLA2R1 PPP2R2B AC009060.1 SCART1 SLC7A14 SFT2D2 TRIM73 PPP5D1P GTF2IP7
SULT1B1 RGPD5 HYKK PLA2G4C CTCFL USP49 PRDM7 PCSK7 AOPEP CA5A ZBTB25 TVP23C RBMS3 SLC60A2 HIF3A SHROOM4 FBXL2 RORA NBPF9 CACNG8 CTC-281F24.3 C4orf36 MPV17L ZNF549 FRMD4A
TAF8 HTN3 TSSC2 PARP15 MYLK3 GPR155 RP11-226E21.4 SECISBP2 GSTM2 SSBP2 SLC27A1 GLIPR1L2 PBX1 HTRA4 SCAND2P MYO1F AHI1 ZNF37A ZNF665 IGSF6 PREX2 RAD51D MACF1 KCNJ5 ZNF875
